# Contracture of the distal interphalangeal joint of the 4th finger

Organism: Homo sapiens
Source: Human Phenotype Ontology gene annotations

Chronic loss of joint motion of the distal interphalangeal joint of the 4th finger due to structural changes in non-bony tissue.

Genes with this phenotype in their diseases (1):
- SIN3A (SIN3 transcription regulator family member A): chromosome 15q24 deletion syndrome (OMIM:613406, 1/11)

Identifier: HP:0009275
Parent terms: is a Joint contracture of the 4th finger; is a Contracture of the distal interphalangeal joint of the fingers
